# HOXC10 (homeobox C10)

Organism: Homo sapiens
Source: ChEA3 tissue library, brain
Content: genes co-expressed with the factor in samples of this tissue

Co-expressed genes (300):
HOXC11, KRT80, HOXA10, PKM, AREG, RP11-443P15.2, G6PD, TAGLN2, NKX2-8, IRAK1, SLC4A2, KRT7, RAVER1, C11orf86, SBNO2, SFN, ITPR3, HOXD11, KRT8P18, LAMB3, HOXC13, SRXN1, GPRC5A, C19orf33, PPAN-P2RY11,
BCL9L, HOXD10, MT1B, TACSTD2, GJD3, RHOD, NQO1, XXBAC-BPG246D15.9, MYEOV, S100A16, HLA-C, ACTN4, MST1R, PFN1, PXN, SQSTM1, P4HB, ITGA3, EIF5A, SLCO1B3, GAL, FLII, S100A11, PKP3, S100A10,
MYO1C, HOXD9, SHC1, EHBP1L1, SLC7A5, EIF3B, PRAME, RP13-1032I1.10, GJB3, CTAGE8, CTSD, VARS1, LRRC59, EVPL, PLP2, BHLHA15, CLDN3, PERM1, OSMR, ARHGDIA, AC234582.1, C1orf116, ABCC3, CSF1, ADAM15,
TRIM47, PLEKHN1, SQOR, HDGF, PLEKHG4, ADGRE5, NIBAN2, TXNRD1, VEGFA, HOXD13, DAZ2, CTSZ, HLA-A, SACK1H, GANAB, KCNN4, ZYX, TICAM1, TGFB1, TCIRG1, PKN1, CLUH, ASPH, DLX4, CD151,
NMS, SERPINB5, EPHX1, ZBTB7B, OSGIN1, TAP2, EIF4G1, SECTM1, AKR1C3, PMEPA1, SEMA4B, SPANXA1, SPANXA2, GIPC1, GATA4, MGP, SOD3, TMEM238, FGFRL1, TWIST2, HCG4P7, TGFA, CALR, CDKN2A, ABCD1,
PRKCSH, FAM20C, LAD1, MELTF, GRN, PIEZO1, FOSL1, TRNP1, GPAT3, PLEC, INTS1, SPP1, CAVIN1, KLF5, HMOX1, FURIN, ALDOA, NPLOC4, CHI3L1, EPS8L2, SEC61A1, CAPN1, RARG, NFKB2, MSN,
LGALS3BP, MT2A, TRIM28, AKR1C2, NCLN, IGFBP5, KRT19, LASP1, TSSK5P, RRBP1, AKR1B10, FLG, TUBB4B, FXYD5, ICAM1, ETS1, ST14, CERS2, KRTAP2-3, MCIDAS, SLC16A3, OFD1P1Y, RPS2P5, IMPDH1, AKT1,
PLOD3, S100A2, GBP2, GALNT2, RAB5C, ANKRD52, HSPB1, YKT6, TOR4A, PRRC2A, MYOF, LMNB2, MLNR, GNB2, AGRN, LMF2, TMEM259, PSMD3, PARP10, TM4SF1, MSLN, ERF, MGAT4B, CAPN2, UGT1A8,
TNFRSF12A, TRAF7, QSOX1, AKR1C7P, TMCO4, MTA2, TFCP2L1, RHOF, MISP, CD70, CBLC, CD99, SLC16A13, STXBP2, PRAC2, LAPTM5, PYGL, EHF, SEPTIN9, CPA6, SF3A2, ARPC1B, PCNX3, HNRNPL, HMGA1,
LY6E, SERPINA3, CDA, SELENON, AKR1C1, SLC6A6, RBCK1, PLXNB2, U2AF2, MAFK, TGM2, CRACR2B, NAMPT, TSPO, ARHGEF1, WDR1, DAZ1, SPDEF, UNC93B1, CAPNS1, TNFRSF1A, RAB1B, IFNL1, PLXND1, PRR15L,
TNFAIP2, MB, KIFC3, TLN1, LY6K, CENPB, GPX3, ARHGEF5, CXCL1, C1R, TRIM29, MSC, TTYH3, NCOR2, APOBEC3B, PVR, CXCL8, SCARF2, ALDH3A1, SLC52A2, TNIP1, DHX58, XAGE1A, B3GNT3, GAPDH,
TNFAIP3, PDGFRA, TMEM54, LRP10, CDCP1, FCGBP, SLPI, IL24, SMG5, RAC2, SLC75A1, MAZ, RELA, NDOR1, DPP9, FAM120A, PCDHGB2, ACTB, FOXF1, PSMD2, FTL, CASP1, FERMT1, RHOC, VGLL2
